# GO0001558 regulation of cell growth

Organism: Mus musculus
Source: miEAA, miRWalk GO mature

microRNAs (13):
mmu-miR-15a-5p, mmu-miR-149-5p, mmu-miR-223-3p, mmu-miR-136-5p, mmu-miR-541-5p, mmu-miR-24-3p, mmu-miR-301b-3p, mmu-miR-34b-5p, mmu-miR-340-5p, mmu-miR-17-5p, mmu-miR-7b-5p, mmu-miR-19b-3p, mmu-miR-425-5p
